regulation of cell communication
Gallus gallus, Gene Ontology annotations

Any process that modulates the frequency, rate or extent of cell communication. Cell communication is the process that mediates interactions between a cell and its surroundings. Encompasses interactions such as signaling or attachment between one cell and another cell, between a cell and an extracellular matrix, or between a cell and any other aspect of its environment.

Identifier: GO:0010646
Parent terms: is a regulation of cellular process
Regulates: regulates cell communication
Child terms with annotated genes: regulation of signal transduction (1637); positive regulation of cell communication (853); negative regulation of cell communication (738); regulation of cell communication by electrical coupling (4); regulation of hormone secretion (105); regulation of transmission of nerve impulse (10); regulation of Wnt protein secretion (4); regulation of AV node cell action potential (2); regulation of Purkinje myocyte action potential (1); regulation of SA node cell action potential (2); regulation of trans-synaptic signaling (230)
Aspect: biological process
Further genes annotated only to more specific terms: 1880
Evidence codes: IEA electronic annotation

Genes annotated directly: involved in, IEA (9):
- HIP1 (huntingtin interacting protein 1)
- PLK3 (polo like kinase 3)
- GSG1L (GSG1 like)
- ITSN1 (intersectin 1)
- GSG1L2 (GSG1 like 2)
- BMP4 (bone morphogenetic protein 4)
- NRG1 (neuregulin 1)
- LRP2 (LDL receptor related protein 2)
- NEURL1 (neuralized E3 ubiquitin protein ligase 1)
